cellular response to lithium ion
Xenopus tropicalis, Gene Ontology annotations

Any process that results in a change in state or activity of a cell (in terms of movement, secretion, enzyme production, gene expression, etc.) as a result of a lithium (Li+) ion stimulus.

Identifier: GO:0071285
Parent terms: is a response to lithium ion; is a cellular response to metal ion
Aspect: biological process
Evidence codes: IBA biological aspect of ancestor

Genes annotated directly (1):
- slc13a2 (solute carrier family 13 member 2): involved in, IBA
